PRIMORDIUM
Homo sapiens, Enrichr library TISSUES Curated 2025

Set type: genes or proteins expressed in a tissue or cell type
Resource: https://tissues.jensenlab.org/Search

Genes (9):
SMIM29, KLHL31, ZNF382, ZNF480, ZNF383, HAND2, ZNF322, MED29, TRIM45
